TFAP2B human tf ARCHS4 coexpression
Homo sapiens, Enrichr library ARCHS4 TFs Coexp

Set type: genes whose expression correlates most with the named gene across public RNA-seq samples
Resource: http://amp.pharm.mssm.edu/archs4

Genes (299):
AC004980.10, AC008753.3, AC068657.2, AC073415.2, AC079150.2, ADAMTS13, ADAMTSL2, ADCYAP1, AFDN, AGPAT4, AL022397.1, ALG1L2, ANK3, ANKRD20A9P, ANKRD36, ANKRD36B, ANKS1B, APBA2, APBB3, APC2, APLP1, ARHGAP21, ARHGEF7, ARMCX7P, ARMH2,
ASIC3, ATAT1, ATCAY, ATP6V0A1, BAZ2B, BLOC1S4, BP-21201H5.1, BRINP1, C11orf91, C19orf12, C22orf42, CACNB3, CACNG8, CALB2, CARMIL3, CASTOR3P, CBARP, CBLN1, CC2D1A, CCDC90B, CCNI, CDH4, CDK20, CELF3, CELF4,
CHCHD1, CHL1, CIBAR1, CPLANE1, CRMP1, CTC-444N24.9, CTC-448F2.6, CTD-2062F14.2, CTD-2528L19.4, CXXC4, DCLK2, DDI2, DENND2A, DLX4, DMAC1P1, DOK5, DPF1, DPY19L2P4, DPYSL3, DPYSL4, DPYSL5, DTX3, DUSP16, EBAG9, EBF1,
ELAVL3, ELMOD1, ERVV-1, FAAH, FAM133A, FAM161B, FAM171A2, FAM229A, FGD5, FGF23, FIMP1, FKBP1B, FOXP2, FSD1, FSTL5, GABBR2, GAL3ST4, GALNT13, GALNT16, GAP43, GATAD2B, GDAP1L1, GLRA3, GPC2, GPX6,
GREB1L, GRIK1, GSK3A, GTF2IRD1, H3-3A, HHIPL1, HOMEZ, HRH3, HS3ST5, HSPA14, HSPA4, IGKV1D-17, INA, IRX2, IRX3, IRX4, KCNH8, KIAA1958, KIF21A, KIF3A, KLC1, KLHL1, KLHL2P1, KRR1P1, KRT18P4,
L1CAM, L3MBTL1, LGI2, LINGO1, LMX1B, LPAL2, LRP8, LRRC7, LRRTM1, LRRTM3, MAB21L2, MAB21L3, MAGED4B, MAGEE1, MAP1B, MAP3K9, MAP6, MATCAP1, MEIS3, MESP2, MICU3, MIEF2, MLYCD, MPHOSPH8, MPLKIP,
MRPS10P1, MSANTD3, MYT1, NACAD, NANOS3, NCKAP5, NDN, NDUFAB1P1, NDUFB4P12, NEXN, NGRN, NKAP, NOVA1, NPIPA3, NRG2, NRN1, NSG2, PALM, PBX3, PCDH10, PCDHB16, PCGF2, PCGF3, PDZRN3, PEG10,
PGM5P2, PHB1P5, PIANP, PKIA, POMT2, POU2F1, POU2F2, POU4F1, POU4F2, POU6F2, PPM1G, PRRC2C, PRRT2, PTDSS2, PTGIS, PURG, RASA4CP, RBFOX2, RBFOX3, RGS12, RIT2, RMDN2, RP11-1042B17.1, RP11-1305N21.3, RP11-157D18.2,
RP11-244F12.1, RP11-251G23.2, RP11-255B23.1, RP11-296E7.1, RP11-346I3.2, RP11-359H18.2, RP11-366M4.17, RP11-384C12.1, RP11-420J11.1, RP11-44D5.1, RP11-478C6.4, RP11-562I5.1, RP11-563H6.1, RP11-573G6.2, RP11-629F19.1, RP11-848G14.2, RP13-198D9.4, RP13-926M18.1, RP4-814D15.2, RPL12P20, RPL17P1, RPL31P41, RPL31P61, RPRD2, RPS10P2,
RPS2P35, RPS3AP53, RPS6KL1, RSU1P2, RTF1, RWDD1, SANBR, SBK1, SCN1A, SCN3B, SCN9A, SEC14L3, SEC62, SEMA5B, SEPTIN3, SEZ6L2, SHISA7, SKIDA1, SKOR1, SLC17A6, SLC5A2, SLITRK1, SPINK9, SPRY3, SRPK2P1,
SRRM3, STMN4, SV2A, SYT3, TARBP1, TCEAL5, TENM2, TLCD3B, TLX3, TMEM178B, TMEM196, TMEM198, TMEM35A, TNRC6C, TPCN2, TPSG1, TRAPPC4, TRIM67, TSLIG1, TTC3, TTLL2, TUBA1A, TUBB2B, TXNRD2, UBE2E2,
UCHL1, UPF3A, UPF3B, USP42, VTI1BP1, WDR86, WNK4, YBX1P1, YWHAB, ZBTB21, ZC3H13, ZFHX2, ZFHX4, ZNF197, ZNF398, ZNF423, ZNF48, ZNF644, ZNF833P, ZNF84, ZNF853, ZRSR2, ZSCAN18, ZSCAN9
